# HOXD13

Organism: Homo sapiens
Source: miEAA, NPInter mature

microRNAs (46):
- hsa-miR-1207-3p
- hsa-miR-125b-2-3p
- hsa-miR-1283
- hsa-miR-1297
- hsa-miR-1323
- hsa-miR-146a-3p
- hsa-miR-146b-3p
- hsa-miR-149-3p
- hsa-miR-16-1-3p
- hsa-miR-1909-3p
- hsa-miR-2115-3p
- hsa-miR-26a-2-3p
- hsa-miR-26b-3p
- hsa-miR-298
- hsa-miR-31-3p
- hsa-miR-3121-3p
- hsa-miR-3128
- hsa-miR-3147
- hsa-miR-323b-3p
- hsa-miR-330-3p
- hsa-miR-4271
- hsa-miR-4282
- hsa-miR-488-3p
- hsa-miR-497-3p
- hsa-miR-507
- hsa-miR-520d-3p
- hsa-miR-524-3p
- hsa-miR-545-3p
- hsa-miR-548a-5p
- hsa-miR-548b-3p
- hsa-miR-548c-3p
- hsa-miR-548d-3p
- hsa-miR-548h-5p
- hsa-miR-548i
- hsa-miR-548j-5p
- hsa-miR-548o-3p
- hsa-miR-548w
- hsa-miR-548x-3p
- hsa-miR-551b-3p
- hsa-miR-559
- hsa-miR-589-3p
- hsa-miR-608
- hsa-miR-625-3p
- hsa-miR-922
- hsa-miR-92a-1-5p
- hsa-miR-92a-2-5p
